Gene list: plasma membrane repair
Species: Homo sapiens
Database: Harmonizome dataset GO Biological Process Annotations 2025
Description: The resealing of a cell plasma membrane after cellular wounding due to, for instance, mechanical stress. (Gene Ontology, GO_0001778)
Link: http://amigo.geneontology.org/amigo/term/GO:0001778
Set type: biological process
Association: gene-biological process associations from curated gene annotations
Measurement: association by literature curation

Genes (22):
ANO5 ARL8B CHMP1A CHMP1B CHMP2A CHMP2B CHMP4B CHMP4C CHMP5 CHMP6 CHMP7 MYH9 MYOF RAB3A RNF103-CHMP3 SMPD1 SYT12 SYT7 SYTL4 TRIM72 VPS4A VPS4B
